# AHCY

Organism: Homo sapiens
Source: miEAA, NPInter mature

microRNAs (30):
hsa-miR-216a-3p, hsa-miR-365a-3p, hsa-miR-668-3p, hsa-miR-4313, hsa-miR-488-3p, hsa-miR-646, hsa-miR-4270, hsa-miR-26a-2-3p, hsa-miR-631, hsa-miR-26a-1-3p, hsa-miR-142-3p, hsa-miR-3199, hsa-miR-340-3p, hsa-miR-3126-3p, hsa-miR-942-5p, hsa-miR-3681-3p, hsa-miR-661, hsa-miR-26b-3p, hsa-miR-612, hsa-miR-1285-3p, hsa-miR-149-3p, hsa-miR-4307, hsa-miR-2861, hsa-miR-135b-5p, hsa-miR-20a-3p,
hsa-miR-1207-3p, hsa-miR-29b-1-5p, hsa-miR-132-3p, hsa-miR-212-3p, hsa-miR-181c-3p
